# atrioventricular node cell fate commitment

Organism: Canis lupus familiaris
Source: Gene Ontology annotations
Aspect: biological process
Evidence codes: IEA electronic annotation

The commitment of cells to atrioventricular (AV) node cell fates and their capacity to differentiate into AV node cells.

Genes annotated directly (1):
- TBX5 (T-box transcription factor 5): involved in, IEA

Identifier: GO:0060929
Synonyms: AV node cell fate commitment
Parent terms: is a cardiac pacemaker cell fate commitment; part of atrioventricular node cell differentiation
